microRNA set: negative regulation of immune response (GO:0050777)
Species: Homo sapiens
Database: miEAA, GO Annotations indirect mature

microRNAs (213):
hsa-let-7a-5p, hsa-let-7b-5p, hsa-let-7c-5p, hsa-let-7d-5p, hsa-let-7e-5p, hsa-let-7f-5p, hsa-let-7g-5p, hsa-let-7i-5p, hsa-miR-10b-3p, hsa-miR-1202, hsa-miR-122-5p, hsa-miR-1233-5p, hsa-miR-1253, hsa-miR-125a-3p, hsa-miR-1293, hsa-miR-1304-3p, hsa-miR-130b-3p, hsa-miR-140-5p, hsa-miR-143-3p, hsa-miR-143-5p, hsa-miR-148a-3p, hsa-miR-148b-3p, hsa-miR-149-5p, hsa-miR-152-3p, hsa-miR-152-5p,
hsa-miR-15a-5p, hsa-miR-15b-5p, hsa-miR-16-5p, hsa-miR-181a-2-3p, hsa-miR-181a-5p, hsa-miR-181b-5p, hsa-miR-181c-5p, hsa-miR-181d-5p, hsa-miR-187-5p, hsa-miR-18a-5p, hsa-miR-192-3p, hsa-miR-193b-5p, hsa-miR-195-5p, hsa-miR-196a-5p, hsa-miR-196b-5p, hsa-miR-197-3p, hsa-miR-1973, hsa-miR-19b-3p, hsa-miR-205-5p, hsa-miR-21-5p, hsa-miR-210-3p, hsa-miR-221-3p, hsa-miR-222-3p, hsa-miR-2682-3p, hsa-miR-299-3p,
hsa-miR-29a-3p, hsa-miR-29a-5p, hsa-miR-29b-1-5p, hsa-miR-29b-3p, hsa-miR-29c-3p, hsa-miR-30a-3p, hsa-miR-30d-3p, hsa-miR-30e-3p, hsa-miR-31-5p, hsa-miR-3122, hsa-miR-3130-5p, hsa-miR-3135b, hsa-miR-3148, hsa-miR-3170, hsa-miR-3179, hsa-miR-3185, hsa-miR-3187-3p, hsa-miR-3194-5p, hsa-miR-32-3p, hsa-miR-329-5p, hsa-miR-335-5p, hsa-miR-3606-5p, hsa-miR-3616-5p, hsa-miR-363-5p, hsa-miR-3652,
hsa-miR-3663-5p, hsa-miR-3665, hsa-miR-3692-3p, hsa-miR-3913-5p, hsa-miR-3972, hsa-miR-424-5p, hsa-miR-4277, hsa-miR-4278, hsa-miR-4300, hsa-miR-4330, hsa-miR-4430, hsa-miR-4433a-5p, hsa-miR-4433b-5p, hsa-miR-4435, hsa-miR-4436b-5p, hsa-miR-4458, hsa-miR-4464, hsa-miR-4480, hsa-miR-4482-5p, hsa-miR-4483, hsa-miR-4487, hsa-miR-4491, hsa-miR-4500, hsa-miR-4505, hsa-miR-450a-1-3p,
hsa-miR-4514, hsa-miR-455-3p, hsa-miR-4639-3p, hsa-miR-4640-5p, hsa-miR-4643, hsa-miR-4657, hsa-miR-466, hsa-miR-4662a-5p, hsa-miR-4668-5p, hsa-miR-4684-3p, hsa-miR-4692, hsa-miR-4701-5p, hsa-miR-4707-5p, hsa-miR-4716-3p, hsa-miR-4716-5p, hsa-miR-4726-5p, hsa-miR-4731-3p, hsa-miR-4748, hsa-miR-4755-3p, hsa-miR-4756-3p, hsa-miR-4757-5p, hsa-miR-4781-3p, hsa-miR-4789-3p, hsa-miR-4795-5p, hsa-miR-4801,
hsa-miR-491-3p, hsa-miR-497-5p, hsa-miR-504-3p, hsa-miR-506-5p, hsa-miR-515-5p, hsa-miR-5189-3p, hsa-miR-518a-5p, hsa-miR-5193, hsa-miR-519d-5p, hsa-miR-519e-5p, hsa-miR-527, hsa-miR-548aw, hsa-miR-548c-3p, hsa-miR-548s, hsa-miR-548v, hsa-miR-5587-3p, hsa-miR-5591-5p, hsa-miR-564, hsa-miR-5693, hsa-miR-5695, hsa-miR-5698, hsa-miR-573, hsa-miR-574-5p, hsa-miR-5787, hsa-miR-584-3p,
hsa-miR-588, hsa-miR-600, hsa-miR-6073, hsa-miR-6090, hsa-miR-6131, hsa-miR-625-5p, hsa-miR-626, hsa-miR-628-5p, hsa-miR-644a, hsa-miR-6499-3p, hsa-miR-6508-3p, hsa-miR-6509-3p, hsa-miR-6512-3p, hsa-miR-6513-5p, hsa-miR-656-5p, hsa-miR-660-3p, hsa-miR-663b, hsa-miR-6720-5p, hsa-miR-6726-5p, hsa-miR-6732-5p, hsa-miR-6744-3p, hsa-miR-6745, hsa-miR-6747-3p, hsa-miR-6748-5p, hsa-miR-6752-3p,
hsa-miR-6756-5p, hsa-miR-6759-5p, hsa-miR-6763-3p, hsa-miR-6766-5p, hsa-miR-6778-3p, hsa-miR-6778-5p, hsa-miR-6781-3p, hsa-miR-6791-3p, hsa-miR-6793-5p, hsa-miR-6794-3p, hsa-miR-6794-5p, hsa-miR-6801-3p, hsa-miR-6805-5p, hsa-miR-6810-3p, hsa-miR-6814-5p, hsa-miR-6827-5p, hsa-miR-6829-3p, hsa-miR-6836-3p, hsa-miR-6838-5p, hsa-miR-6843-3p, hsa-miR-6848-3p, hsa-miR-6849-3p, hsa-miR-6855-5p, hsa-miR-6864-5p, hsa-miR-6870-3p,
hsa-miR-6872-3p, hsa-miR-6876-3p, hsa-miR-6878-3p, hsa-miR-6886-5p, hsa-miR-6890-5p, hsa-miR-7108-5p, hsa-miR-7515, hsa-miR-767-5p, hsa-miR-8081, hsa-miR-891a-3p, hsa-miR-920, hsa-miR-922, hsa-miR-98-5p
